Organism: Homo sapiens
Source: Rat Genome Database disease ontology annotations
Evidence codes: IAGP association of genotype and phenotype

Genes annotated directly (1):
- PURA (purine rich element binding protein A): IAGP from ClinVar PMID:25741868

Disease: bradypnea
This disorder involves an abnormal decrease in the rate of breathing.
Identifier: DOID:9003280
Synonyms: Decreased Respiratory Rate; Rate Of Respiration, Decreased
Parent terms: is a Respiration Disorders
